# Odontodysplasia

Organism: Homo sapiens
Source: Human Phenotype Ontology gene annotations

The diagnosis odontodysplasia requires clinical and radiological exams, in which unusually large pulp chambers and large pulp room chambers with thin enamel and dentin are visible. It may affect either a single tooth or several teeth. The term regional odontodysplasia is used if several teeth are affected. It affects the deciduous and permanent dentitions in the maxilla, the mandible or both, although the maxilla is more frequently involved. A type of dental dysplasia occurring in dentinogenesis imperfecta in which the pulp chambers are enlarged and there is a reduced amount of coronal dentin.

Genes with this phenotype in their diseases (2):
- DSPP (dentin sialophosphoprotein): dentinogenesis imperfecta type 3 (OMIM:125500)
- PHEX (phosphate regulating endopeptidase X-linked): X-linked hypophosphatemia (ORPHA:89936, frequent)

Identifier: HP:0000694
Synonyms: Ghost teeth; Shell teeth; Teeth with dentinal dysplasia; Teeth with thin dentin and large pulp chambers; Teeth with type iii dentinogenesis imperfecta
Parent terms: is a Dentinogenesis imperfecta
